protein-N-terminal glutamine amidohydrolase activity
Canis lupus familiaris, Gene Ontology annotations

Catalysis of the reaction: N-terminal L-glutaminyl-[protein] + H2O = N-terminal L-glutamyl-[protein] + NH4+. This reaction is the deamidation of an N-terminal glutamine residue of a protein.

Identifier: GO:0070773
Synonyms: NtQ-amidase activity
Parent terms: is a hydrolase activity, acting on carbon-nitrogen (but not peptide) bonds, in linear amides; is a catalytic activity, acting on a protein
Aspect: molecular function
Evidence codes: IBA biological aspect of ancestor; IEA electronic annotation

Genes annotated directly (1):
- NTAQ1 (N-terminal glutamine amidase 1): enables, IEA; IBA
